# NONMMUG024029

Organism: Mus musculus
Source: miEAA, NPInter precursor

microRNAs (7):
mmu-mir-132, mmu-mir-212, mmu-mir-223, mmu-mir-302a, mmu-mir-125a, mmu-mir-200b, mmu-mir-222
